# superoxide dismutase activity

Organism: Nakaseomyces glabratus CBS 138
Source: Gene Ontology annotations
Aspect: molecular function
Evidence codes: IEA electronic annotation

Catalysis of the reaction: 2 superoxide + 2 H+ = O2 + H2O2.

Genes annotated directly (2):
- CAGL0A02387g: enables, IEA
- CAGL0C04697g: enables, IEA

Identifier: GO:0004784
Synonyms: superoxide:superoxide oxidoreductase activity
Parent terms: is a antioxidant activity; is a oxidoreductase activity, acting on superoxide radicals as acceptor
